Organism: Homo sapiens
Source: ChEA3 tissue library, prostate
Content: genes co-expressed with the factor in samples of this tissue

Co-expressed genes (300):
CDRT15P14, CH507-216K13.1, ZNF280A, B4GALNT1, CTBP2P4, KIRREL2, TPGS2, SHISA7, LRRC20, UCHL1, CERS2, BARHL2, CT83, SLC4A2, NKX2-1, SRXN1, CH507-236L23.2, CH507-338C24.2, BCL2L13, SLC39A1, SLC16A13, ATP6V1E1, NKX2-4, PNMA2, DNAAF2,
TRNP1, LRRC61, RP11-187C18.4, NCSTN, LHX1, PLEKHG4, SLC25A21, IGFBPL1, CTBP2P6, NKX2-8, G6PD, HOXB9, SLC35B2, MLNR, RILP, ERI1, UBQLN4, ANP32E, FAM24B, SHKBP1, TMX1, PKM, RP1-186E20.1, ABHD15, NUDT5,
XXBAC-B444P24.10, PSMA6, BSG, SNX6, RPRD1A, MEIS3P1, HIBADH, ASPNAT, PSMB4, PFN1, QNG1, PRDM13, RBM42, PLAAT1, TXNRD1, TACC3, ADD2, CYCSP6, POM121L2, MGAT2, TCF3, SLBP, LMNB2, SBK3, EIF5A,
DHCR7, ILF2, AARS1, HORMAD2, CTDNEP1, PIP5K1A, LLGL1, TAF6, PITX3, STOML2, WDR18, THAP11, RACGAP1, RNF26, PRPSAP2, DVL2, RPSAP71, PSMD4, VKORC1, PCDHB6, PARP2, TMEFF1, MGAT4B, TRIP13, TMUB1,
COCH, ZNF48, DCAF12, KCNQ3, MTX1, RMI2, FANCG, RTN4R, PEPD, TEKTIP1, PTBP1, HDGF, PPP4C, SRSF9, CRKL, TYMS, AGPAT2, ERAL1, HSD3B7, RARRES2P11, GAPDH, ARHGAP45, ANP32A, CMTM1, OOEP,
FAM241B, CTD-2319I12.3, ACOT1, LRR1, ALDOA, C9orf40, POLRMT, SARS2, DLX4, GTF2H4, RP11-535M15.2, ARRB2, ESYT1, CTSLP1, MYBL1, IFI27L1, PLPPR3, PDE4A, HPS3, SLC25A1, NOB1, MELTF, TPM3, VARS2, MBIP,
CALB2, GJD3, GBA1, TARS1, ATP10A, SYNGR3, XRCC6, SHC1, TRIM16L, KRT18P41, ESPL1, APEX1, HMGA1P5, CTD-2554C21.1, SLC6A6, CHRNB1, DCAF15, PGAM1, ENTREP3, ADAM11, RUMY3, NQO1, CHTF8, AKR1E2, SF3B4,
EMID1, HPCAL1, BRDT, AIFM3, CDKN2A, PXMP2, ITPKA, MARS1, FOXD1, PIGS, SIRT6, BCAN, RFX5, VAT1, FLII, MAFG, HMGB3, FGFR4, PAIP1, MPDU1, PSAT1, DBNDD1, TMEM151A, FAM50B, HNRNPC,
DMRT3, SPAG5, PNLIPRP2, MCU, DPY19L1, TRAF7, PPIA, MGAT5B, CARMIL2, SCFD1, MFF, TMEM245, KCNK15, AGPAT1, TUFT1, EDIL3, CEP55, HINT2, LRFN4, TIGD3, PSMD3, MCRS1, BTG4, DNPH1, PRTFDC1,
WDR53, C1QL4, RCC1L, AATF, CUZD1, CCT3, BAG6, SEPHS1, PON2, RPL31P11, MYO1C, GGH, KHSRP, SEMA4B, STOX1, NSUN2, CDH24, MAPKAP1, CKS1B, NELFB, SMOX, NECAB2, FEZF1, LGI3, DDX43,
PSMD11, LAPTM4B, TCEA1, SPINT2, TRAPPC1, PFDN2, CYB5B, MAPK7, TMEM203, RP11-187C18.3, FDPS, TMEM147, VARS1, CCT5, TBCB, NDUFS2, LRRC3, NRM, MRM1, IARS2, ZNF74, LY6K, FRMD5, SAMD1, MRPL9,
MCIDAS, TK1, PLS1, TUBB8B, NAGS, CFL2, AP2B1, DPP9, BANF1, AC007325.2, GLS, GRAMD1B, EFHD2, NETO2, IQGAP3, CDC34, PDE4DIPP1, TMEM132A, ANKRD20A10P, KLF16, BTBD6, AURKB, RPS16, CDC37P1, TUBB

Transcription factor: TAL2 (TAL bHLH transcription factor 2)
